Organism: Homo sapiens
Source: miEAA, GO Annotations indirect mature

microRNAs (361):
hsa-miR-7977, hsa-miR-455-3p, hsa-miR-4739, hsa-miR-762, hsa-miR-6069, hsa-miR-7160-5p, hsa-miR-6777-5p, hsa-miR-6846-5p, hsa-miR-6741-3p, hsa-miR-6130, hsa-miR-203a-3p, hsa-miR-4488, hsa-miR-4539, hsa-miR-3689c, hsa-miR-6779-5p, hsa-miR-664a-5p, hsa-miR-2116-3p, hsa-miR-6500-3p, hsa-miR-6744-5p, hsa-miR-6501-3p, hsa-miR-4793-3p, hsa-let-7b-5p, hsa-miR-3927-3p, hsa-miR-1247-3p, hsa-miR-6797-5p,
hsa-miR-1343-5p, hsa-miR-6500-5p, hsa-miR-98-5p, hsa-miR-4436a, hsa-miR-5000-3p, hsa-miR-3910, hsa-miR-3929, hsa-miR-302a-3p, hsa-miR-16-5p, hsa-miR-1827, hsa-miR-18a-3p, hsa-miR-520h, hsa-miR-1-3p, hsa-miR-525-5p, hsa-miR-6840-3p, hsa-miR-6783-5p, hsa-miR-939-3p, hsa-miR-186-3p, hsa-miR-1321, hsa-miR-8085, hsa-miR-5690, hsa-miR-4697-5p, hsa-miR-4725-3p, hsa-let-7d-5p, hsa-miR-3937,
hsa-miR-4309, hsa-miR-30b-3p, hsa-miR-3692-5p, hsa-miR-345-3p, hsa-miR-194-3p, hsa-miR-3179, hsa-miR-4756-5p, hsa-miR-512-5p, hsa-miR-150-5p, hsa-miR-4633-3p, hsa-miR-1260a, hsa-miR-362-3p, hsa-miR-6870-5p, hsa-miR-3150a-3p, hsa-miR-1913, hsa-miR-3646, hsa-miR-135a-5p, hsa-miR-520a-5p, hsa-miR-122-5p, hsa-miR-625-5p, hsa-miR-5571-5p, hsa-miR-7703, hsa-miR-431-5p, hsa-miR-764, hsa-miR-423-5p,
hsa-let-7g-3p, hsa-miR-6874-5p, hsa-miR-6133, hsa-miR-622, hsa-miR-8485, hsa-miR-1273h-5p, hsa-miR-106a-5p, hsa-miR-3155a, hsa-miR-149-3p, hsa-miR-3614-5p, hsa-miR-3196, hsa-miR-125a-5p, hsa-miR-1260b, hsa-miR-3178, hsa-miR-4695-5p, hsa-let-7a-5p, hsa-miR-4327, hsa-miR-4747-5p, hsa-miR-1305, hsa-miR-192-5p, hsa-miR-526b-3p, hsa-miR-6832-5p, hsa-miR-3156-3p, hsa-miR-302c-3p, hsa-miR-1304-3p,
hsa-miR-6825-5p, hsa-miR-7111-5p, hsa-miR-17-5p, hsa-miR-7854-3p, hsa-miR-6799-5p, hsa-miR-515-5p, hsa-miR-26a-5p, hsa-miR-335-5p, hsa-miR-766-3p, hsa-miR-6778-5p, hsa-miR-1224-3p, hsa-miR-3155b, hsa-miR-4498, hsa-miR-552-3p, hsa-miR-3175, hsa-miR-2681-5p, hsa-miR-4447, hsa-miR-5695, hsa-miR-20b-5p, hsa-miR-4789-3p, hsa-miR-26b-5p, hsa-miR-3185, hsa-miR-520c-3p, hsa-miR-4525, hsa-miR-3156-5p,
hsa-miR-4713-5p, hsa-miR-5693, hsa-miR-4510, hsa-miR-4478, hsa-miR-197-3p, hsa-miR-7162-3p, hsa-miR-4668-5p, hsa-miR-545-5p, hsa-miR-520e-3p, hsa-miR-924, hsa-miR-5681a, hsa-miR-4472, hsa-miR-520b-3p, hsa-miR-106b-5p, hsa-miR-6827-3p, hsa-miR-670-5p, hsa-miR-532-3p, hsa-miR-377-5p, hsa-miR-6742-3p, hsa-miR-4489, hsa-miR-93-3p, hsa-miR-4661-5p, hsa-miR-4492, hsa-miR-328-3p, hsa-miR-7154-3p,
hsa-miR-6830-5p, hsa-miR-5589-5p, hsa-miR-324-3p, hsa-miR-1233-5p, hsa-miR-3934-5p, hsa-miR-1249-5p, hsa-miR-483-3p, hsa-miR-5698, hsa-miR-520d-3p, hsa-miR-7161-3p, hsa-miR-1910-3p, hsa-miR-4257, hsa-miR-3940-3p, hsa-miR-6516-5p, hsa-miR-6506-5p, hsa-miR-939-5p, hsa-miR-6134, hsa-miR-3158-5p, hsa-miR-6852-5p, hsa-miR-8072, hsa-miR-6869-5p, hsa-miR-3613-3p, hsa-miR-4537, hsa-miR-125b-5p, hsa-miR-4707-3p,
hsa-miR-4301, hsa-miR-4264, hsa-miR-875-5p, hsa-miR-4486, hsa-miR-3664-3p, hsa-miR-638, hsa-miR-1302, hsa-miR-302d-3p, hsa-miR-4740-3p, hsa-miR-6816-5p, hsa-miR-3689a-3p, hsa-miR-6883-5p, hsa-miR-4665-5p, hsa-miR-198, hsa-miR-510-5p, hsa-miR-3198, hsa-miR-4298, hsa-miR-519d-5p, hsa-miR-1289, hsa-miR-6801-5p, hsa-miR-6731-5p, hsa-miR-6889-5p, hsa-miR-30b-5p, hsa-miR-6848-5p, hsa-miR-6780b-5p,
hsa-miR-6849-3p, hsa-miR-7113-3p, hsa-miR-651-3p, hsa-miR-1237-5p, hsa-miR-3151-5p, hsa-miR-8064, hsa-miR-149-5p, hsa-miR-4794, hsa-miR-7107-5p, hsa-miR-769-3p, hsa-miR-340-3p, hsa-miR-6086, hsa-miR-449b-3p, hsa-miR-1197, hsa-miR-6129, hsa-miR-6756-3p, hsa-miR-3960, hsa-miR-4433a-3p, hsa-miR-4311, hsa-miR-186-5p, hsa-miR-4713-3p, hsa-miR-6511a-5p, hsa-miR-627-3p, hsa-miR-519e-5p, hsa-miR-506-3p,
hsa-miR-4644, hsa-miR-3135b, hsa-miR-4467, hsa-miR-181d-3p, hsa-miR-302b-3p, hsa-miR-373-3p, hsa-miR-3675-3p, hsa-miR-124-3p, hsa-miR-6838-3p, hsa-miR-4768-3p, hsa-miR-3663-3p, hsa-miR-4691-3p, hsa-miR-3202, hsa-miR-92a-2-5p, hsa-miR-4294, hsa-miR-1234-3p, hsa-miR-5187-5p, hsa-miR-6728-5p, hsa-miR-1226-3p, hsa-miR-5001-5p, hsa-miR-650, hsa-miR-3152-5p, hsa-miR-4267, hsa-miR-4458, hsa-miR-6890-5p,
hsa-miR-4306, hsa-let-7c-5p, hsa-miR-6127, hsa-miR-5787, hsa-miR-874-5p, hsa-miR-3941, hsa-miR-4252, hsa-miR-6884-5p, hsa-miR-6831-5p, hsa-miR-5587-5p, hsa-miR-4500, hsa-miR-3714, hsa-miR-1283, hsa-miR-5089-5p, hsa-miR-3170, hsa-miR-6876-3p, hsa-miR-6771-3p, hsa-miR-3133, hsa-miR-6826-3p, hsa-miR-4451, hsa-miR-1343-3p, hsa-miR-1296-3p, hsa-miR-302e, hsa-miR-3689b-3p, hsa-let-7i-5p,
hsa-miR-484, hsa-miR-4732-3p, hsa-miR-4723-5p, hsa-miR-558, hsa-miR-6783-3p, hsa-miR-221-3p, hsa-miR-3127-3p, hsa-miR-6872-5p, hsa-miR-6499-3p, hsa-miR-5196-5p, hsa-miR-6890-3p, hsa-miR-519d-3p, hsa-miR-5010-5p, hsa-miR-4284, hsa-miR-6785-5p, hsa-miR-5011-3p, hsa-miR-6836-3p, hsa-miR-561-3p, hsa-let-7f-5p, hsa-miR-493-5p, hsa-miR-3160-3p, hsa-miR-6071, hsa-miR-329-3p, hsa-miR-4505, hsa-miR-4797-5p,
hsa-miR-512-3p, hsa-miR-4711-5p, hsa-miR-4271, hsa-miR-125a-3p, hsa-miR-6865-3p, hsa-miR-193b-5p, hsa-miR-485-5p, hsa-miR-6809-5p, hsa-miR-130b-3p, hsa-miR-3612, hsa-miR-1275, hsa-miR-6847-5p, hsa-miR-626, hsa-miR-6894-5p, hsa-miR-19b-3p, hsa-miR-4779, hsa-miR-93-5p, hsa-miR-6855-5p, hsa-miR-6780a-5p, hsa-miR-4684-5p, hsa-miR-2278, hsa-miR-603, hsa-miR-6778-3p, hsa-miR-6722-5p, hsa-miR-6763-5p,
hsa-let-7a-2-3p, hsa-miR-215-5p, hsa-miR-3180-3p, hsa-miR-375-3p, hsa-miR-2467-3p, hsa-miR-4728-5p, hsa-miR-4319, hsa-miR-450b-3p, hsa-miR-619-5p, hsa-miR-3180, hsa-miR-4519, hsa-miR-199a-5p, hsa-let-7g-5p, hsa-miR-5186, hsa-miR-20a-5p, hsa-miR-7106-5p, hsa-miR-24-3p, hsa-miR-6515-5p, hsa-miR-508-5p, hsa-miR-3679-3p, hsa-miR-30d-5p, hsa-miR-185-5p, hsa-miR-203b-3p, hsa-miR-135b-5p, hsa-miR-129-5p,
hsa-let-7e-5p, hsa-miR-185-3p, hsa-miR-665, hsa-miR-19a-3p, hsa-miR-4283, hsa-miR-5004-5p, hsa-let-7c-3p, hsa-miR-372-3p, hsa-miR-520a-3p, hsa-miR-4731-5p, hsa-miR-520g-3p

microRNA set: phosphatidylcholine biosynthetic process (GO:0006656)
